Disease: sitosterolemia
Species: Rattus norvegicus
Database: Rat Genome Database disease ontology annotations
Description: An intestinal disease with autosomal recessive inheritance characterized by unrestricted intestinal absorption of both cholesterol and plant-derived cholesterol-like molecules resulting in xanthomas, arthralgia, premature atherosclerosis, and hemolytic anemia with stomatocytosis and macrothrombocytopenia.
Identifier: DOID:0090019
Synonyms: phytosterolemia; plant sterol storage disease; pseudohomozygous familial hypercholesterolemia; STSL
Parent terms: is a autosomal recessive disease; is a intestinal disease; is a Hypercholesterolemia
Child terms with annotated genes: sitosterolemia 2 (1); sitosterolemia 1 (2)
Evidence codes: IAGP association of genotype and phenotype; ISO sequence orthology; ISS sequence or structural similarity

Genes annotated directly (2):
- Abcg5 (ATP binding cassette subfamily G member 5): ISO from CTD PMID:11099417; ISO from ClinVar PMID:11138003; ISO PMID:11452359 | susceptibility, IAGP PMID:16026620
- Abcg8 (ATP binding cassette subfamily G member 8): ISO from CTD PMID:11099417; ISO from ClinVar PMID:11099417; ISO PMID:11099417; 2 more
